# bacterial nucleoid

Organism: Escherichia coli K-12
Source: Gene Ontology annotations
Aspect: cellular component
Evidence codes: IBA biological aspect of ancestor; IDA direct assay; IEA electronic annotation

The region of a bacterial cell to which the DNA is confined.

Genes annotated directly (12):
- cbpA (curved DNA-binding protein): located in, IDA PMID:10947847
- hfq (RNA-binding protein Hfq): located in, IDA PMID:10515926
- mrr (Type IV methyl-directed restriction enzyme EcoKMrr): is active in, IBA | located in, IDA PMID:24423871
- rdcA (regulator of diguanylate cyclase RdcA): located in, IDA PMID:30792700
- rdgC (nucleoid-associated protein RdgC): is active in, IBA | located in, IDA PMID:10368163
- recN (DNA repair protein RecN): is active in, IBA | located in, IDA PMID:16914543
- recO (recombination mediator protein RecO): is active in, IBA
- recQ (ATP-dependent DNA helicase RecQ): is active in, IBA | located in, IDA PMID:16385024; IEA
- slmA (nucleoid occlusion factor SlmA): located in, IDA PMID:15916962; IEA
- symE (nucleoid-associated protein SymE): colocalizes with, IDA PMID:34964191 | located in, IEA
- ybaB (putative nucleoid-associated protein YbaB): located in, IEA
- yejK (nucleoid-associated protein YejK): is active in, IBA | located in, IDA PMID:10368163; IDA PMID:24043617

Complexes and other annotated entities (5):
- HU complex, variant hupAB: located in, IEA
- H-NS complex, dimeric: located in, IEA
- HU complex, variant hupA: located in, IEA
- HU complex variant 2: located in, IEA
- H-NS complex, tetrameric: located in, IEA

Further genes annotated to more specific terms (5):
hupB, H-NS, ihfA, ihfB, hupA

Identifier: GO:0043590
Parent terms: is a nucleoid; is a intracellular membraneless organelle
Child terms with annotated genes: H-NS complex (1); IHF-DNA complex (2); HU-DNA complex (2)
